Compound: PD005334
Species: Homo sapiens
Database: Probes & Drugs

Targets (13):
- KDR (kinase insert domain receptor): biochemical pActivity 6.67
- PIK3CG (phosphatidylinositol-4,5-bisphosphate 3-kinase catalytic subunit gamma): biochemical pActivity 5.82
- PI4KB (phosphatidylinositol 4-kinase beta): biochemical pActivity 5.58
- SRC (SRC proto-oncogene, non-receptor tyrosine kinase): biochemical pActivity 7.82
- PRKDC (protein kinase, DNA-activated, catalytic subunit): biochemical pActivity 6.72
- MTOR (mechanistic target of rapamycin kinase): biochemical pActivity 5.68
- HCK (HCK proto-oncogene, Src family tyrosine kinase): biochemical pActivity 7.64
- PIK3CA (phosphatidylinositol-4,5-bisphosphate 3-kinase catalytic subunit alpha): biochemical pActivity 6.32
- PIK3CD (phosphatidylinositol-4,5-bisphosphate 3-kinase catalytic subunit delta): biochemical pActivity 6.6
- ABL1 (ABL proto-oncogene 1, non-receptor tyrosine kinase): biochemical pActivity 7.16
- EPHB4 (EPH receptor B4): biochemical pActivity 6.5
- PIK3CB (phosphatidylinositol-4,5-bisphosphate 3-kinase catalytic subunit beta): biochemical pActivity 5.07
- EGFR (epidermal growth factor receptor): biochemical pActivity 6.02
